Set: Storage disease
Species: Homo sapiens
Database: Enrichr library DisGeNET
Set type: genes associated with a disease
Resource: https://www.disgenet.org

Genes (17):
ABHD5, AGA, CD40, CLN3, CTSA, CYP27A1, GBA2, GLA, GUSB, HEXA, LIPA, MYOC, NEU1, NPC1, PRNP, PSEN1, TG
